Organism: Mus musculus
Source: TransmiR v3, literature

Activated microRNAs (2):
- mmu-mir-148a: PMID 25486906
- mmu-mir-214: PMID 26229009

Transcription factor: Twist1 (twist basic helix-loop-helix transcription factor 1)
